# AT1G64620 binding targets (part 3 of 3)

Organism: Arabidopsis thaliana
Source: Plant Cistrome DAP-seq (O'Malley et al. 2016)
Assay: DAP-seq on PCR-amplified, unmethylated leaf genomic DNA
Peaks: 21214
Target rule: peak summit from 1,000 bp upstream to 200 bp downstream of the gene start

Genes with a peak near their start, continued:
AT5G46550, AT5G46560, AT5G46710, AT5G46720, AT5G46770, AT5G46780, AT5G46810, AT5G46850, AT5G46871, AT5G46874, AT5G46910, AT5G46915, AT5G46920, AT5G46950, AT5G46960, AT5G46980, AT5G47000, AT5G47060, AT5G47070, AT5G47150, AT5G47160, AT5G47170, AT5G47180, AT5G47210, AT5G47250,
AT5G47260, AT5G47430, AT5G47435, AT5G47530, AT5G47540, AT5G47550, AT5G47610, AT5G47700, AT5G47710, AT5G47730, AT5G47740, AT5G47790, AT5G47800, AT5G47900, AT5G47980, AT5G48020, AT5G48060, AT5G48175, AT5G48200, AT5G48205, AT5G48210, AT5G48350, AT5G48385, AT5G48465, AT5G48470,
AT5G48490, AT5G48500, AT5G48570, AT5G48605, AT5G48630, AT5G48640, AT5G48650, AT5G48657, AT5G48660, AT5G48680, AT5G48750, AT5G48800, AT5G48860, AT5G48940, AT5G48970, AT5G48980, AT5G49015, AT5G49040, AT5G49050, AT5G49060, AT5G49100, AT5G49140, AT5G49152, AT5G49170, AT5G49215,
AT5G49260, AT5G49320, AT5G49334, AT5G49410, AT5G49470, AT5G49530, AT5G49580, AT5G49665, AT5G49690, AT5G49700, AT5G49800, AT5G49850, AT5G49900, AT5G49960, AT5G50010, AT5G50011, AT5G50012, AT5G50040, AT5G50070, AT5G50090, AT5G50115, AT5G50150, AT5G50220, AT5G50290, AT5G50370,
AT5G50423, AT5G50450, AT5G50780, AT5G50801, AT5G50860, AT5G50900, AT5G50915, AT5G51110, AT5G51190, AT5G51250, AT5G51270, AT5G51340, AT5G51470, AT5G51570, AT5G51590, AT5G51650, AT5G51795, AT5G51880, AT5G51920, AT5G52010, AT5G52270, AT5G52280, AT5G52430, AT5G52547, AT5G52660,
AT5G52750, AT5G52840, AT5G52850, AT5G52882, AT5G52940, AT5G53020, AT5G53090, AT5G53140, AT5G53144, AT5G53205, AT5G53410, AT5G53420, AT5G53451, AT5G53486, AT5G53500, AT5G53570, AT5G53680, AT5G53690, AT5G53730, AT5G53740, AT5G53750, AT5G53780, AT5G53790, AT5G53840, AT5G53880,
AT5G53910, AT5G53930, AT5G54067, AT5G54145, AT5G54148, AT5G54170, AT5G54210, AT5G54240, AT5G54360, AT5G54400, AT5G54460, AT5G54480, AT5G54580, AT5G54720, AT5G54930, AT5G54950, AT5G54980, AT5G55050, AT5G55055, AT5G55056, AT5G55100, AT5G55140, AT5G55430, AT5G55507, AT5G55530,
AT5G55565, AT5G55580, AT5G55750, AT5G55830, AT5G55856, AT5G55860, AT5G56040, AT5G56050, AT5G56060, AT5G56120, AT5G56200, AT5G56220, AT5G56260, AT5G56350, AT5G56365, AT5G56430, AT5G56440, AT5G56460, AT5G56520, AT5G56530, AT5G56570, AT5G56590, AT5G56690, AT5G56710, AT5G56745,
AT5G56790, AT5G56810, AT5G56865, AT5G56880, AT5G56890, AT5G56920, AT5G56990, AT5G57035, AT5G57040, AT5G57060, AT5G57130, AT5G57250, AT5G57270, AT5G57330, AT5G57410, AT5G57480, AT5G57500, AT5G57510, AT5G57580, AT5G57640, AT5G57710, AT5G57720, AT5G57730, AT5G57750, AT5G57820,
AT5G57840, AT5G57860, AT5G57887, AT5G57910, AT5G58000, AT5G58030, AT5G58120, AT5G58150, AT5G58160, AT5G58200, AT5G58340, AT5G58370, AT5G58410, AT5G58540, AT5G58570, AT5G58610, AT5G58640, AT5G58680, AT5G58784, AT5G58787, AT5G58900, AT5G58930, AT5G58950, AT5G59000, AT5G59050,
AT5G59055, AT5G59080, AT5G59105, AT5G59110, AT5G59170, AT5G59330, AT5G59350, AT5G59360, AT5G59390, AT5G59460, AT5G59660, AT5G59662, AT5G59670, AT5G59732, AT5G59770, AT5G59840, AT5G59940, AT5G60090, AT5G60142, AT5G60150, AT5G60190, AT5G60250, AT5G60350, AT5G60370, AT5G60400,
AT5G60470, AT5G60553, AT5G60610, AT5G60615, AT5G60630, AT5G60650, AT5G60680, AT5G60700, AT5G60720, AT5G60730, AT5G61090, AT5G61120, AT5G61140, AT5G61190, AT5G61330, AT5G61390, AT5G61400, AT5G61412, AT5G61445, AT5G61470, AT5G61490, AT5G61590, AT5G61680, AT5G61890, AT5G62080,
AT5G62150, AT5G62260, AT5G62560, AT5G62576, AT5G62620, AT5G62627, AT5G62780, AT5G62800, AT5G62820, AT5G62890, AT5G62900, AT5G62910, AT5G62950, AT5G62960, AT5G63020, AT5G63063, AT5G63135, AT5G63180, AT5G63190, AT5G63250, AT5G63260, AT5G63410, AT5G63490, AT5G63500, AT5G63520,
AT5G63710, AT5G63740, AT5G63905, AT5G63930, AT5G64030, AT5G64190, AT5G64250, AT5G64320, AT5G64341, AT5G64342, AT5G64343, AT5G64395, AT5G64400, AT5G64401, AT5G64590, AT5G64600, AT5G64710, AT5G64735, AT5G64816, AT5G64850, AT5G64855, AT5G65000, AT5G65005, AT5G65170, AT5G65240,
AT5G65300, AT5G65305, AT5G65320, AT5G65445, AT5G65490, AT5G65520, AT5G65600, AT5G65650, AT5G65660, AT5G65687, AT5G65920, AT5G65980, AT5G66090, AT5G66420, AT5G66500, AT5G66530, AT5G66535, AT5G66560, AT5G66580, AT5G66600, AT5G66607, AT5G66710, AT5G66815, AT5G66817, AT5G66820,
AT5G66930, AT5G66940, AT5G66950, AT5G67000, AT5G67020, AT5G67040, AT5G67090, AT5G67120, AT5G67140, AT5G67170, AT5G67350, AT5G67430, AT5G67460, AT5G67488, AT5G67490, AT5G67550, ATARD2, ATAUX2-11, ATB BETA, ATB' DELTA, ATBETAFRUCT4, ATBFRUCT1, ATCHX1, ATCHX7, ATCRT1,
ATCS, ATCSA-1, ATCSLC08, ATCTH, ATDAD1, ATE1, ATFP8, ATG12A, ATG18D, ATG18G, ATG8B, ATG8E, ATGP4, ATH1, ATHB-15, AtHB23, ATHM2, ATHM3, AtIPCS2, ATK2, ATK3, ATL2, ATL3, ATL4, ATL4H,
ATL5, ATL63, ATL9, ATLP-1, ATM, ATM1, ATMAK3, ATMND1, ATMPK13, ATMYC1, AtNug2, ATPK7, ATPMEPCRD, ATPXG2, ATRX, ATRZ-1A, AtRZ-1b, ATS2, AtS40-3, ATSERAT3;1, ATSK12, ATSYTF, ATTPS6, ATX1, ATXR6,
AUF1, AUG2, AUG4, AUG6, AUG7, AUR1, AVA-P2, AVP1, AXR4, AZG2, B120, B160, BAK1, BAM1, BAM2, BAM3, BAP2, BARS1, BAS1, BB, BBX12, BBX13, BBX14, BBX17, BBX19,
BBX26, BBX27, BBX28, BBX30, BBX8, BCA3, BCA4, BCAT7, BCE2, BEE2, BEH3, BEL10, BES1, BETA-OHASE 1, BETA-VPE, BG5, BGAL1, BGAL3, BGAL4, BGAL9, BGLU11, BGLU16, BGLU28, BGLU3, BGLU33,
BGLU36, BGLU40, BGLU41, BGLU47, BGLU7, BGLU9, BG_PPAP, bHLH104, bHLH121, BIK1, BIN2, BKI1, BLH11, BLH5, BLH6, BLH7, BLI, BLT, BME3, BNQ2, BNS, BOA, BOB1, BON2, BON3,
BOP2, BOR1, BOU, BPA1, BPC2, BPC3, BPM1, BRC1, BRG1, BRG2, BRG3, BRI1, BRIZ1, BRK1, BRL1, BRL2, BRX-LIKE3, BSK10, BSK11, BSK5, BSK6, BSK8, BSL1, BSL2, BSMT1,
BST1, BT4, BT5, BTI2, BUBR1, BXL1, bZIP, bZIP16, bZIP19, bZIP2, BZIP25, BZIP27, bZIP3, bZIP4, bZIP43, bZIP44, bZIP5, bZIP52, BZIP53, bZIP58, bZIP6, bZIP7, bZIP70, BZIP9, BZO1,
BZO2H3, BZS1, c-NAD-MDH2, c-NAD-MDH3, C/VIF1, C/VIF2, C2, CA2, CAB2, CAD1, CAD5, CALS1, CAM1, CAM4, CAM5, CAM6, CAM8, CAM9, CAMBP25, CAND1, Cand1, CAP1, CARA, CARB, CASP,
CASP3, CASP5, CAX3, CAX9, CB5-C, CB5-E, CBF1, CBF4, CBL10, CBL7, CBSX5, CBSX6, CCB1, CcdA, CCMH, CCOAMT, CCP2, CCR1, CCR2, CCT2, CDC20.2, CDC20.4, cdc2cAt, CDF1, CDF2,
CDKD1;1, CDPK6, CDPK9, CDS2, CDS4, CDT1, CEF, CEL2, CEL3, CEP1, CER7, CERK1, CESA5, CESA9, CH1, CHI, CHR11, chr31, CHR38, CHR40, CHUP1, CHX10, CHX18, CHX20, CHX21,
CHX24, CHX25, CIB1, CIB5, CID12, CID3, CID4, CID7, CID9, CIL, CIP1, CIPK1, CIPK15, CIPK2, CIPK21, CIPK23, CIPK26, CIPK4, CIPK8, CK1, CKA1, CKB4, CKL6, ckl8, CKS,
CKX1, CKX6, CLC-A, CLE1, CLE14, CLE16, CLE17, CLE18, CLE19, CLE2, CLE22, CLE26, CLE41, CLE44, CLE45, CLE5, CLE7, CLE9, CLL2, CLO4, CLP2, CLPB2, CLPB4, CLPP3, CLPS5,
CM1, CML11, CML30, CML38, CMPG2, CNGC1, CNGC14, CNGC15, CNGC19, CNGC3, CNGC8, CNI1, CO, COBL2, COI1, COL1, COL2, COL9, COP1, COPT2, COR413-PM2, COR47, COX6B, CP1, CP12-1,
CP12-3, CP5, CPD, cpHsc70-2, CPI1, CPK1, CPK13, CPK2, CPK23, CPK25, CPK29, CPK33, CPK6, Cpn60beta2, Cpn60beta3, CPR1, CPSF160, CPT, cPT5, cPT6, cPT8, cPT9, CRC, CRCK1, CRD1,
CRF1, CRF10, CRF11, CRF12, CRF4, CRF6, CRK1, CRK11, CRK18, CRK19, CRK2, CRK27, CRK3, CRK32, CRK4, CRLK1, CRLK2, CRN, CRR28, CRR3, CRR4, CRR6, CRT1, CRY1, CRY2,
CRY3, CS26, CSDP1, CSLA14, CSLB03, CSLD2, CSLG2, CSN5A, CSN6B, CSP3, CST, CSTF64, CSTF77, CSY2, CSY5, CUC1, CUL1, CUL2, CVP2, CWINV2, cwINV6, CXE12, CXE17, CYCA1;1, CYCA1;2,
CYCA2;4, CYCA3;3, CYCA3;4, CYCB1;4, CYCB2;1, CYCB2;2, CYCB2;4, CYCB3;1, CYCD3;1, CYCD3;2, CYCD3;3, CYCP3;2, CYCP4;1, CYCT1;1, CYCT1;3, CYP51G1, CYP702A8, CYP705A12, CYP705A21, CYP705A6, CYP706A3, CYP706A4, CYP706A6, CYP708A2, CYP709B1,
CYP710A4, CYP711A1, CYP715A1, CYP71A13, CYP71A23, CYP71A24, CYP71A25, CYP71B12, CYP71B19, CYP71B25, CYP71B28, CYP71B30P, CYP71B36, CYP71B5, CYP71B7, CYP722A1, CYP72A14, CYP72A15, CYP72A7, CYP735A2, CYP76C3, CYP76C5, CYP76C6, CYP77A4, CYP77B1,
CYP78A8, CYP78A9, CYP79A2, CYP79A3P, CYP81D1, CYP81D5, CYP81G1, CYP84A4, CYP86A2, CYP86A4, CYP94B3, CYP96A9, CYP98A9, CYS2, CYSD1, CYTC-2, CZF1, D27, DA1, DABB1, DAD1, DAG1, DAR2, DAR3, DAR4,
DAR7, DAU2, DBP1, DBR1, DCL1, DCL3, DD11, DDF1, DDI1, DEAR2, DEG12, DEK1, DEL1, DEL2, DELTA-OAT, DELTA-VPE, DES1, DFD, DFL1, DFO, DGK2, DGK6, DGL, DGR1, DHDPS1,
DHNAT1, DHS1, DI21, DIC2, DIN11, DIR1, DIR5, DJ1A, DJ1D, DJ1F, DL1B, DL1C, DML1, DMP1, DMP2, DMT2, DNF, DOF2, DOR, DOT5, DPA, DPA4, DPB, DPL1, DPMS3,
DREB19, DREB2A, DREB2B, DRIP1, DRIP2, DRL1, DRM1, DRNL, DSEL, DSI-1VOC, DTA2, DTA4, DTX35, DUF 10, DUF6, DUF9, DUR, DWA2, DWF4, DXR, DYL1, E13L3, E2F3, EB1a, EB1B,
EBF2, EBP, EBS3, EC1.1, EC1.2, EC1.3, EC1.4, ECA1, ECA2, ECA3, ECA4, ECHIA, ECIP1, ECT1, ECT11, ECT2, ECT3, ECT5, ECT8, ECT9, EDA14, EDA16, EDA18, EDA21, EDA34,
EDA4, EDA40, EDA41, EDA9, EDE1, EDF3, EDL3, EDS16, EDS5, EEL, EFE, EFS, EGY1, EHB1, EHD1, EIF2 BETA, EIF4A-2, EIF4A1, EIF4G, eIF6A, eIFiso4G2, EIL2, EIL3, EIN2, EIN3,
EIN4, ELC-Like, ELF3, ELF4, ELF4-L1, ELF4-L3, ELIP1, ELIP2, ELO1, EMB1030, EMB1080, emb1129, emb1138, emb1379, emb1381, emb1427, emb1441, EMB1444, EMB1467, emb1692, emb1703, EMB1865, EMB1923, emb1997, emb2170,
emb2171, EMB2217, EMB2279, EMB2296, emb2394, EMB2719, emb2731, emb2735, emb2738, emb2742, emb2746, EMB2752, EMB2754, EMB2759, EMB2763, EMB2765, EMB2794, EMB2799, EMB2816, EMB3011, EMB3105, EMB3123, EMB3144, EML2, ENDO2,
ENDO3, ENDO5, ENGase85B, ENODL10, ENODL14, ENODL15, ENODL16, ENODL4, ENODL5, ENODL9, ENT4, ENT6, EOL1, EOL2, EP3, EPF2, EPS1, ERD1, ERD10, ERD2, ERD4, ERD6, ERF104, ERF110, ERF13,
ERF2, ERF4, ERF8, ERF9, ERG28, ERH3, ERL2, ESC, ESL1, ESP1, ET2, ETFALPHA, ETO1, EXL2, EXL7, EXO70A3, EXO70B1, EXO70D1, EXO70F1, EXO70G1, EXO70H3, EXO70H4, EXO70H5, EXPA1, EXPA11,
EXPA14, EXPA15, EXPA20, EXPA4, EXPA6, EXPA9, EXPB3, EXT12, EXT3, F8H, FAB1C, FAB1D, FAC1, FAD2, FAF1, FAF2, FAF3, FAF4, FAP2, FAS1, FAS2, FBA4, FBA8, FBH2, FBP,
FBP7, FBS1, FBS4, FBW2, FC1, FD, FD3, FDH, FED A, FER1, Fes1A, FH8, FHL, FIM1, FIP1, FIP1[V], FKBP13, FKD1, FKF1, FLA11, FLA12, FLA13, FLD, FLK, FLS2,
FLS6, FMA, FMO, FMO GS-OX1, FMO GS-OX5, FOA1, FOLB2, FOLB3, FOLK, FPS1, FRA1, FRA3, FRA8, FRB1, FRD3, FRK1, FRS4, FRS7, FT1, FTIP1, FTRA2, FTSH6, FTSZ2-1, FUR1, FUS3,
FUT11, FUT12, FUT2, FUT6, FWA, FZR2, G2484-1, G6PD1, GA2OX2, GA2OX4, GA3OX1, GA3OX3, GAD4, GAE4, GAE5, GAE6, GAI, GALS1, GALS2, GALT1, GAMT2, GAPA-2, GAPCP-1, GASA3, GAT1_2.1,
GATA1, GATA12, GATA14, GATA19, GATA20, GATA23, GATA26, GATA27, GATA3, GATA5, GATA6, GATL10, GATL2, GATL3, GATL5, GAUT1, GAUT12, GAUT14, GB1, GBF3, GBF6, GDCH, GDH2, GDPD3, GDU2,
GDU4, GEX1, GEX2, GF14 PHI, GGPS1, GGT3, GGT4, GH3.9, GH9B18, GH9B8, GH9C2, GHR1, GHS1, GID1A, GID1B, GID1C, GL3, GLB1, GLC, GlcNAc1pUT1, GLDP1, GLIP3, GLIP5, GLK2, GLL22,
GLN1.3, GLP5, GLP6, GLR1.3, GLR2.2, GLR2.4, GLR2.7, GLR2.9, GLR3.4, GLR3.5, GLR3.6, GLTP2, GLU1, GLU2, GLX1, GLX2-1, GLX2-5, GLYI8, GMI1, GMII, GNA1, GOA, GolS1, GolS10, GolS4,
GONST4, GOS12, GOX2, GP ALPHA 1, GPAT1, GPAT9, GPDHp, GPK1, GPP1, GPT1, GPX2, GPX4, GR-RBP3, GR1, GRF1, GRF2, GRF3, GRF4, GRF5, GRF6, GRF9, GRI, GRP-3, GRP16, GRP23,
GRP9, GRXC1, GS2, GSH1, GSL04, GSL1, GSL11, GSL12, GSTF10, GSTF11, GSTF2, GSTF4, GSTL1, GSTL3, GSTT2, GSTU10, GSTU13, GSTU15, GSTU16, GSTU19, GSTU2, GSTU22, GSTU23, GSTU25, GSTU26,
GSTU3, GSTU4, GT13, GT2, GTA2, GTC2, GTL1, GUS1, GUS2, GUS3, GUT1, GUT15, GUT2, H2AXA, HA11, HA5, HA6, HAB1, HAB2, HAC2, HAC5, HAE, HAI2, HAM1, HAM2,
HAM4, HAP8, HAT1, HAT2, HAT3, HAT9, HB-12, HB-2, HB-3, HB1, HB2, HB20, HB21, HB22, HB23, HB24, HB25, HB32, HB5, HB53, HBP1, HCA2, HCF101, HCF106, HCF109,
HCF164, HCF243, HCHIB, HCT, HD1, HD2C, HDG1, HDG10, HDG11, HDG2, HDG4, HDG8, HDG9, HDK, HEB1, HEC3, HEMA2, HEMD, HEMG2, HERK1, HGL1, HHP1, HIPP22, HIR1, HIR2,
HISN6B, HIT3, HK1, HK2, HKT1, HL, HLL, HMA3, HMG2, HMGB6, HMGS, HMT-1, HO4, HOL1, HON5, Hop3, HP6, HPL1, HPT1, HR1, HRB1, HRD, HRS1, HS1, HSA32,
HSD2, HSF1, HSF3, HSF4, HSFA1D, HSFA2, HSFA6B, HSFA8, HSFB4, HSL2, HSP1, HSP18.2, HSP60, Hsp70-15, Hsp70-2, HSP81-3, Hsp81.4, HSP91, HSPRO2, HST, HTA11, HTA6, HTB2, HUA1, HVA22A,
HVA22B, HVA22C, HVA22F, HWS, HXK3, HYL1, HYR1, IAA15, IAA16, IAA18, IAA2, IAA29, IAA9, IAGLU, IAR4, IBR10, IBR3, ICE1, ICK3, ICK6, ICR1, ICU2, IDD1, IDD11, IDD12,
IDD14, IDD16, IDD2, IDD7, IDH-III, IDH-IV, IDH-VI, IDH2, IDL1, IDN2, IIL1, ILL1, ILR1, IMB1, IMPA-5, IMPA-6, IMPA-7, INT4, INV-E, IP5PI, IP5PII, iPGAM2, IPMI2, IPP1, IPS1,
IQD12, IQD13, IQD14, iqd15, IQD18, iqd2, IQD25, IQD26, IQD28, IQD29, IQD3, iqd32, iqd33, Iqd4, IQD5, IRE1-1, IRE1A, IREG1, IREG2, IRT1, IRT2, IRT3, IRX15-L, IRX6, ISU1,
ITN1, ITPK4, IYO, J8, JAL34, JAX1, JAZ11, JAZ3, JLO, JMJ18, JR1, KAC1, KAC2, KAN2, KAN3, KAT1, KAT3, KCO2, KCO3, KCS10, KCS19, KCS21, KCS5, KCS9, KEA1,
KEA4, KICP-02, KIN10, KIN11, Kin3, KINESIN-13A, KLCR2, KNAT4, KNAT5, KNAT7, KNU, KOM, KP1, KRP6, KT1, KUF1, KUP10, KUP11, KUP6, KUP9, LAC1, LAC13, LAC8, LACS1, LACS3,
LACS4, LAG13, LARP1a, LAS, LAX1, LAX3, LAZ1, LBA1, LBD10, LBD15, LBD18, LBD22, LBD37, LBD4, LBD42, LBD5, LBO1, LCB1, LCBK1, LCR, LCR12, LCR15, LCR16, LCR17, LCR2,
LCR23, LCR26, LCR27, LCR29, LCR3, LCR30, LCR31, LCR33, LCR34, LCR35, LCR39, LCR40, LCR41, LCR42, LCR43, LCR47, LCR48, LCR49, LCR54, LCR57, LCR58, LCR59, LCR6, LCR62, LCR63,
LCR66, LCR68, LCR69, LCR7, LCR73, LCR80, LCR81, LCR82, LCR84, LD, LDA, LDL1, LDL3, LDOX, LEC1, LEC2, LEJ2, LEP, LEW1, LEW3, LGO, LGT5, LGT8, LHCA2, LHCA4,
LHCB2.1, LHCB4.3, LHW, LigB, LIL3:1, LINC3, LIP1, LKP2, LNG1, LNO1, LOG2, LOG4, LOG5, LOH2, LOJ, LOL1, LOL2, LON1, LOX3, LOX4, LOX6, LP1, LPP2, LPP3, LPP4,
LPPbeta, LPPepsilon1, LPPepsilon2, LPR2, LpxB, LpxD2, LRL2, LRX2, LSH2, LSH8, LSM2, LSM6A, LST8-2, LSU2, LTI30, LTI78, LUG, LUH, LUL4, LUP1, LYK3, MAB1, MAC3A, MAKR2, MAKR3,
MAKR5, maMYB, MAN1, MAN7, MAP1C, MAP2B, MAP65-1, MAP65-5, MAP65-9, MAP70-2, MAP70-5, MAPKKK14, MAPKKK5, MAPKKK6, MAPKKK7, MAPKKK9, MAPR2, MAX2, MBD12, MBD13, MBD5, MBD8, MBD9, MBR2, MC6,
MC8, MC9, MCA1, MCM5, MEB2, MED10A, MED19A, MEE11, MEE13, MEE14, MEE15, MEE21, MEE44, MEE45, MEE47, MEE5, MEE62, MEE65, MEE66, MEF21, MEF29, MEF3, MEF7, MEI1, MEKK1,
MES10, MES11, MES15, MES16, MES18, MES3, MES5, MES7, MES9, MFDX1, MGD1, MGL, MGP, MGP1, MGT10, MGT6, MIA40, MIF2, MIM, MIOX5, MIR156e, MIR156g, MIR157a, MIR157d, MIR158b,
MIR159a, MIR159b, MIR160b, MIR160c, MIR162b, MIR164c, MIR166a, MIR166b, MIR166d, MIR166e, MIR166f, MIR166g, MIR167a, MIR167c, MIR168a, MIR169c, MIR169e, MIR169l, MIR169n, MIR171b, MIR171c, MIR172e, MIR173, MIR390a, MIR391,
MIR393b, MIR394a, MIR394b, MIR395d, MIR395e, MIR395f, MIR396a, MIR397a, MIR398a, MIR399a, MIR399c, MIR407, MIR414, MIR417, MIR418, MIR776, MIR781a, MIR822, MIR824, MIR831, MIR837, MIR849, MIR853, MIR862, MIR866,
MIR867, MKK3, MKK4, MKK5, MKK6, ML1, ML2, MLO10, MLO12, MLO2, MLO6, MLP165, MLP168, MLP34, MMD1, MMT, MNS2, MOB1-like, MOD1, MOL1, MORF1, MORF3, MORF9, MOS11, MOS6,
MOT1, MP, MPC, MPK1, MPK14, MPK20, MPPalpha, MRL7, MRLK, MS1, MS5, MSBP1, MSD1, mSFC1, MSH5, MSI1, MSI3, MSL10, MSL5, MSL6, MSL9, MSP2, MSR1, MST1, MT2A,
MT2B, MTHFR1, MTHFR2, MTK, MTM1, MTM2, MTO1, MTO2, MTO3, MUB1, MUB4, MUM2, MUM4, MUR4, MYA1, MYA2, MYB0, MYB1, MYB100, MYB101, MYB102, MYB104, MYB105, MYB107, MYB111,
MYB113, MYB115, MYB117, MYB118, MYB119, MYB121, MYB16, MYB17, MYB20, MYB22, MYB3, MYB305, MYB32, MYB33, MYB36, MYB37, MYB3R2, MYB40, MYB5, MYB50, MYB55, MYB59, MYB6, MYB61, MYB62,
MYB63, MYB68, MYB69, MYB7, MYB74, MYB78, MYB79, MYB80, MYB82, MYB84, MYB85, MYB86, MYB87, MYB9, MYB98, MYB99, MYBC1, MYBL2, MYC2, MYC4, MYR1, MYR2, NAC004, NAC005, NAC014,
NAC024, NAC028, NAC032, NAC036, NAC044, NAC046, NAC047, NAC049, NAC050, NAC052, NAC062, NAC064, NAC073, NAC075, NAC077, NAC083, NAC085, NAC088, NAC095, NAC096, NAC097, NAC099, NAC101, NAC103, NAC105,
NAC3, NAC6, NADK1, NADP-ME3, NADP-ME4, NAF1, NAGS2, NAI1, NAK, NANA, NAP, NAP1;3, NAP57, NAPRT1, NAT7, NAT8, NCBP, NCED3, NCED6, NCLPP7, NCRK, NdhL, NdhN, NDPK2, NDPK3,
NEK5, Nek7, NET1A, NET1B, NET1C, NET1D, NET2D, NET4A, NF-YA2, NF-YA3, NF-YA6, NF-YA8, NF-YA9, NF-YB8, NF-YC11, NF-YC3, NF-YC8, NFU1, NFU3, NFU4, NFU5, NG1, NGA1, NGA4, NHD2,
NHL1, NHL12, NHL25, NIK1, NIK3, NIMIN-2, NIP2, NIP2;1, NIP3;1, NIP5;1, NIP6;1, NKS1, NLP7, NodGS, NOI, NOL, NP3, NPC2, NPC6, NPGR2, NPH3, NPH4, NPQ4, NPR1, NPR3,
NPR4, NPSN13, NPU, NPY2, NPY3, NPY4, NRAMP1, NRAMP2, NRAMP3, NRP1, NRPB10, NRPB3, NRPB6A, NRPB9B, NRPC2, NRPD1A, NRPD4, NRS/ER, NRT1.1, NRT1.8, NRT1.9, NRT2.3, NS1, NSP5, NST-K1,
NST1, NTL, NTL9, NTMC2T2.1, NTMC2T6.1, NTMC2T6.2, NTRB, NTRC, NTT1, NUDT17, NUDT18, NUDT22, NUDT3, NUDT5, NUDT8, NUDX25, NUDX27, NUP1, NVL, OASB, OBE1, OBP1, OBP2, OBP3, OCT1,
OCT2, OCT5, OEP16-3, OEP37, OEP7, OFP1, OFP12, OFP16, OFP17, OFP2, OFP5, OFP7, OFP8, OLEO3, OMT1, OMTF3, OPR3, OPS, OPT3, OPT9, ORC3, ORC5, ORC6, ORP1A, ORP1B,
ORP4A, ORP4C, OTP43, OTP51, OVA1, OVA2, OXS2, OXS3, p24delta5, P4H5, PAA1, PAB1, PAB2, PAC1, PAD3, PAE1, PAG1, PAH1, PAL3, PANK2, PAO5, PAP1, PAP14, PAP15, PAP17,
PAP18, PAP19, PAP2, PAP20, PAP22, PAP25, PAP28, PAP29, PAPS3, PARP1, PARP2, PBB2, PBE1, PBL1, PBP1, pBRP2, PC-MYB1, PCR11, PCS1, PDCB1, PDCB3, PDCB4, PDE135, pde194, PDE340,
PDE345, PDF2, PDF2.1, PDIL1-4, PDIL1-5, PDLP1, PDLP7, PDX1.2, PECT1, PELPK2, PEPC1, PER4, PERK1, PERK3, PERK8, PEX11C, PEX22, PFA-DSP1, PFA-DSP2, PFD6, PFI, PFK5, PG1, PGA4, PGDH,
PGI1, PGIP1, PGK1, PGL4, PGL5, PGM2, PGR3, PGR5-LIKE A, PGR7, PGSIP1, PGSIP3, PGSIP7, PHB, PHB3, PHB7, PHIP1, PHO1, PHOT1, Phox1, PHP, PHT1;2, PHT1;5, PHT1;7, PHT3;3, PHT4;2,
PHV, PHYE, PHYLLO, PI, PI4K GAMMA 4, PID, PID2, PIF3, PIF7, PIL2, PIN3, PIN4, PIN6, PIN7, PIP1;5, PIP1B, PIP1C, PIP5K4, PIP5K9, PIR121, PIRL1, PIRL6, PK1B, PKR2, PKT3,
PLA-I{beta]2, PLA2-GAMMA, PLC1, PLC8, PLC9, PLDDELTA, PLDGAMMA1, PLIM2b, PLL1, PLMT, PLP3a, PLP6, PLR1, PLT2, PMAT1, PMD2, PME1, PME3, PME31, PME38, PME5, PME7, PMEPCRA, PMI15, PMM,
PNP-A, PnsB1, PnsB2, PnsB4, Pnsl5, POK1, POK2, POLD4, POLGAMMA1, POLGAMMA2, POR C, PP2-A1, PP2-A10, PP2-A15, PP2-A2, PP2-A9, PP2-B1, PP2-B10, PP2-B12, PP2-B14, PPa2, PPAN, PPC1, PPC3, PPI2,
PPL1, pPLAIIIbeta, PPOX, PPR40, PPX2, PRA1.F4, PRA1.G2, PRA1.H, PRAF1, PRE5, PRF1, PRK1, PRK5, PRL1, PRMT3, PRMT6, PROPEP3, PROPEP4, PROPEP5, PROT2, ProT3, PRP4, PRPL35, PRS, PRS2,
Prx37, PRXQ, PS1, PSAG, PSAL, PSBO2, PSBQA, PSD, PSD3, PSI-P, PSK1, PSK4, PSK5, PSK6, PSKR2, PSRP6, PSY1R, PTAC18, PTF1, PTI1-4, PTL, PTM, PTR1, PUB13, PUB17,
PUB22, PUB23, PUB29, PUB4, PUB43, PUB8, PUM1, PUM10, PUM11, PUM13, PUM17, PUM18, PUM19, PUM23, PUM3, PUM4, PUM5, PUM7, PUM8, PUP2, PUP5, PUX1, PUX2, PUX3, PUX4,
PWD, PWP2, PXY, PYD1, PYL4, PYL7, QRT3, QS, QUL2, QWRF2, RAB18, RAB28, RAB7A, RAB8, RABA1b, RABA1c, RABA1d, RABA1i, RABA2c, RABC2A, RABG3B, RABG3c, RABH1d, RAC10, RAC2,
RAC6, RAD23D, RAD4, RAD9, RALF23, RALFL13, RALFL21, RALFL26, RALFL3, RALFL33, RALFL5, RAP2.2, RAP2.4, RBL14, RBL2, RBL4, RBP-DR1, RBP1, RCAR1, RCAR3, RCE1, RCF3, RCI2A, RCY1, RDUF2,
REM1, REM22, REP, REV, REV1, RFL1, RFR1, RGA1, RGE1, RGF1, RGF2, RGF3, RGF5, RGL1, RGL2, RGLG1, RGLG2, RGLG3, RGP1, RHA1A, RHA2A, RHA2B, RHA3B, RHD1, RHD3,
RHD6, RHM3, RHS17, RHS19, RIC10, RIC6, RIC7, RID2, RIN4, RING, RING1B, RIP1, RIP2, RIP4, RK2, RKD1, RKD2, RKP, RL4, RLK4, RLM1, RLP1, RLP14, RLP19, RLP21,
RLP23, RLP24, RLP29, RLP34, RLP35, RLP38, RLP46, RLP48, RLP51, RLP55, RLP56, RLP7, RMA2, RNEE/G, RNS3, ROC5, ROC7, ROF1, ROP9, ROPGEF11, ROPGEF13, ROPGEF2, ROPGEF5, ROPGEF8, ROT4,
ROXY1, RPA2, RPA32B, RPF3, RPK1, RPK2, RPL, RPL12-B, RPL15, RPL16A, RPL18, RPL18AA, RPL9, RPN10, RPS14, RPS28, RPS5, RPS6, RPT2, RPT5B, RPT6A, RR13, RR18, RR2, RR20,
RR22, RRP41, RRTF1, RS2Z33, RS31a, RSR4, RSZ22, RTFL10, RTFL14, RTFL17, RTFL18, RTFL19, RTFL2, RTFL21, RTFL5, RTFL6, RTFL7, RTFL9, RTL1, RTV1, RUB1, RUL1, RUS3, RUXF, RVE1,
RVE2, RXF12, SAC51, SAD1, SAG101, SAHH2, SAL1, SAM-2, SAM1, SAP130a, SAR1, SARD1, SARK, SAUR36, SBE2.2, SBT1.3, SBT4.12, SC3, SCAB1, SCE1, SCL3, SCL30, SCO3, SCP2, scpl1,
scpl10, SCPL13, scpl14, SCPL15, scpl20, SCPL27, scpl28, scpl31, SCPL32, SCPL34, scpl36, scpl41, SCPL45, scpl48, scpl50, scpl6, SCR, SCRL19, SCRL20, SCRL21, SCRL26, SCRL7, SCRL9, SCRM2, SD1-29,
SDE3, SDF2, SDG11, SDG14, SDG21, SDG29, SDG37, SDH4, SDH8, SDN2, SDP1-LIKE, SDP6, SDR1, SDR5, SDS, SDT, SE, SEC61 BETA, SEC8, SECA2, SEH, SEN2, SEOR1, SEP2, SEP4,
SERAT2;1, SERK1, SERK2, SERK5, SETH3, SETH6, SEU, SEX1, SFH3, SFP1, SFR2, SGP1, SGP2, SGR5, SGR9, SHA, SHB, SHB1, SHM7, SHN1, SHP1, SHP2, SHR, SHV3, SHW1,
SIAR1, SIG2, SIG4, SIGA, SIGC, SINAT2, SIP1, SIP2;1, SIP4, SIR, SK 11, SK12, SK14, SK16, SK2, SK20, SK3, SK4, SK41, SKIP5, SKL1, SKOR, SKS1, sks11, sks12,
sks13, sks18, SKS6, SKU5, SLAH1, SLAH2, SLD1, SLD2, SLK1, SLK2, SLY1, SMO2-2, SMP2, SNAP33, SNF4, SNF7.2, SNM1, SNOR105, SNOR95, SNRK2-8, SNRK2.10, SNRK2.2, SNRK2.9, SNX1, SNX2b,
SOFL1, SOFL2, SOG1, SOL1, SON1, SOS3, SP1L2, SP1L3, SP1L4, SPA1, SPA3, SPA4, SPC98, SPDS1, SPDS2, SPH1, SPI, SPK1, SPL, SPL10, SPL15, SPL4, SPL5, SPP1, SPPL3,
SPPL4, SPS1, SPS2F, SPX1, SPX2, SPX3, SPX4, SQS1, SR1, SRF1, SRF7, SRG1, SRO2, SRP3, SRS3, SRT2, SS3, SSI2, SSL1, SSP4b, ST4C, STH, STM, STN1, STN8,
STP4, STP6, STRS2, STT3A, STY17, SUA, SUC5, SUF4, SULTR1;3, SULTR2;1, SULTR4;1, SUP, SUR1, SURF1, SUS1, SUS3, SUS6, SUT4, SUV2, SUVH1, SUVH3, SUVH5, SUVH9, SUVR1, SUVR2,
SUVR5, SVL2, SVL3, SVL4, SWC2, SWEET12, SWEET13, SWEET4, SWEET8, SWEET9, SWEETIE, SWI1, SWI2, SWN, SWP, SYD, SYN2, SYP112, SYP121, SYP21, SYP23, SYP32, SYP42, SYP52, SYP71,
SYP72, SYTB, SYTC, SYTD, TAF2, TAG1, TAP38, TAPX, TAR2, TAS1A, TAS1B, TAS3b, TASIR-ARF, TAT3, TBL1, TBL11, TBL14, TBL23, TBL26, TBL27, TBL28, TBL32, TBL35, TBL36, TBL43,
TBL5, TBL8, TBL9, TCP1, TCP12, TCP20, TCP3, TCP4, TCP8, TCP9, TCX2, TEL1, TEM1, TES, TET12, TET5, TET6, TET8, TFL1, TFL2, TGA3, TGA9, TGG1, TH8, TH9,
THE1, THY-1, TIC, Tic22-III, Tic32-IVa, TIFY8, TIM13, TIM17-2, TIM44-2, TIM8, TIR1, TK1b, TKPR2, TLP-3, TLP1, TLP3, TLP9, TMAC2, TMK1, TMKL1, TMT1, TMT2, tny, TOC120, TOC132,
TOC34, TOC75-I, TOC75-IV, TOE2, TOE3, TOM20-3, TOM22-V, TOM7-2, TOP1ALPHA, TOP6B, TOPP5, TOPP6, TOR, TPL, TPPD, TPPE, TPR10, TPR12, TPR14, TPR16, TPR2, TPS1, TPS13, TPS2, TPS4,
TPS5, TPS7, TRA2, TRB2, TRE1, TRFL10, TRFL5, TRFL6, TRM11, TRM12, TRM13, TRM14, TRM15, TRM18, TRM21, TRM24, TRM28, TRM30, TRM31, TRM33, TRM7, TRM9, TRN1, TRN2, TRP1,
TRX z, TRX1, TRXF1, TSA1, TSL, TT12, TT16, TT7, TTG1, TTL1, TTL2, TTR1, TUA1, TUB2, TUB9, TUBG1, Tudor2, TXR1, TY1, TYRDC, U2.4, U2.6, U2.7, U2B'', U3B,
UAP56a, UBA1, UBC14, UBC22, UBC28, UBC29, UBC30, UBC31, UBC35, UBC36, UBC6, UBL5, UBP13, UBP16, UBP18, UBP19, UBP20, UBP21, UBP22, UBP23, UBQ10, UBQ12, UBQ3, UCC2, UCC3,
UCL1, UCP5, UDG4, UFO, UGD1, UGD3, UGE1, UGE3, UGP1, UGT71B1, UGT71B5, UGT71C3, UGT72E1, UGT72E2, UGT73B2, UGT73B3, UGT73C7, UGT74F1, UGT75B1, UGT76B1, UGT76C2, UGT76E1, UGT78D3, UGT84B1, UGT85A1,
UGT85A5, UK/UPRT1, UMAMIT15, UMAMIT17, UMAMIT20, UMAMIT21, UMAMIT22, UMAMIT24, UMAMIT29, UMAMIT3, UMAMIT31, UMAMIT41, UMAMIT45, UMAMIT8, UND, UNE10, UNE12, UNE16, UNE6, UNE9, UPL4, UPL5, UPS1, UPS2, UPS3,
URH1, UTR2, UTr7, UVR3, VAG2, VAL3, VAM3, VAMP713, VAMP724, VAMP725, VAMP727, VAP27-2, VAR1, VAT1, VCL1, VDAC1, VDAC2, VDD, VEL1, VGDH1, VGDH2, VHA-A1, VHA-A2, VHA-A3, VIIIA,
VIM5, VIP4, VIT1, VLN1, VLN2, VLN4, VND1, VPS15, VPS22, VPS28-1, VPS35C, VPS41, VPS46.1, VPS46.2, VPS60.1, VSR1, VTE5, WAK4, WAKL1, WAVE2, WHY3, WIH1, WIH2, WIP1, WIP3,
WLIM2b, WNK5, WNK7, WNK9, WOX13, WOX14, WOX2, WOX4, WOX7, WOX8, WPP1, WPP3, WRKY14, WRKY15, WRKY17, WRKY18, WRKY20, WRKY21, WRKY25, WRKY28, WRKY29, WRKY30, WRKY32, WRKY39, WRKY4,
WRKY41, WRKY47, WRKY48, WRKY49, WRKY57, WRKY59, WRKY6, WRKY61, WRKY62, WRKY65, WRKY66, WRKY70, WRKY74, WRKY8, WSIP2, WVD2, XBAT32, XBCP3, XCP1, XERICO, XERO1, XGD1, XIF, XIK, XIP1,
XLG2, XPB2, XPO1A, XTH10, XTH11, XTH14, XTH28, XTH31, XTH32, XTH8, XTH9, XXT4, XYL4, XYLT, XYP2, YKT61, YSL1, YSL2, YSL3, YSL5, YSL8, YUC2, YUC3, YUC9, ZAC,
ZAT, ZAT11, ZCF61, ZF14, ZF2, ZFP1, ZFP2, ZFP4, ZFP5, ZFP7, ZFP8, ZIF1, ZIFL1, ZIGA4, ZIP1, ZIP6, ZIP7, ZML1, ZPR1, ZPR2

Family: C2C2dof
Product: Dof-type zinc finger DNA-binding family protein
GEO sample: GSM1925181
